# PMC7566571-supp 075176.120 Supplemental Tables.xlsx-Supplemental Table S9-Predicted And Down In OE HAC

Organism: Homo sapiens
Source: Enrichr library Rummagene signatures
Set type: gene sets mined from supplementary tables of open-access papers
Resource: https://rummagene.com/

Labelled down (41):
- ACTR1A (actin related protein 1A)
- ADGRL2 (adhesion G protein-coupled receptor L2)
- AFTPH (aftiphilin)
- AP2B1 (adaptor related protein complex 2 subunit beta 1)
- CERCAM (cerebral endothelial cell adhesion molecule)
- DAG1 (dystroglycan 1)
- DENND2B (DENN domain containing 2B)
- EPB41L2 (erythrocyte membrane protein band 4.1 like 2)
- FXR1 (FMR1 autosomal homolog 1)
- GLRX5 (glutaredoxin 5)
- HDGFL3 (HDGF like 3)
- IGFBP5 (insulin like growth factor binding protein 5)
- LRP4 (LDL receptor related protein 4)
- MMD (monocyte to macrophage differentiation associated)
- MSMP (microseminoprotein, prostate associated)
- NUCKS1 (nuclear casein kinase and cyclin dependent kinase substrate 1)
- OSTM1 (osteoclastogenesis associated transmembrane protein 1)
- PEDS1 (plasmanylethanolamine desaturase 1)
- PEDS1-UBE2V1 (PEDS1-UBE2V1 readthrough)
- PHACTR2 (phosphatase and actin regulator 2)
- PPARGC1A (PPARG coactivator 1 alpha)
- PRRG1 (proline rich and Gla domain 1)
- RALA (RAS like proto-oncogene A)
- SCRN1 (secernin 1)
- SEL1L (SEL1L adaptor subunit of SYVN1 ubiquitin ligase)
- SIAH1 (siah E3 ubiquitin protein ligase 1)
- SLC30A5 (solute carrier family 30 member 5)
- SLC44A2 (solute carrier family 44 member 2 (CTL2 blood group))
- SLC71A1 (solute carrier family 71 member 1)
- SLMAP (sarcolemma associated protein)
- SMARCC2 (SWI/SNF related BAF chromatin remodeling complex subunit C2)
- SMOC2 (SPARC related modular calcium binding 2)
- SUSD6 (sushi domain containing 6)
- TBC1D22B (TBC1 domain family member 22B)
- TM7SF3 (transmembrane 7 superfamily member 3)
- TMEM218 (transmembrane protein 218)
- TSPAN17 (tetraspanin 17)
- TTYH3 (tweety family member 3)
- TULP4 (TUB like protein 4)
- UST (uronyl 2-sulfotransferase)
- ZNF800 (zinc finger protein 800)

Study: PMC7566571
